regulation of pH
Candida albicans SC5314, Gene Ontology annotations

Any process involved in the maintenance of an internal equilibrium of hydrogen ions, thereby modulating the internal pH, within an organism or cell.

Identifier: GO:0006885
Synonyms: hydrogen ion homeostasis
Parent terms: is a monoatomic cation homeostasis; is a biological regulation
Child terms with annotated genes: regulation of intracellular pH (16)
Aspect: biological process
Evidence codes: IEA electronic annotation

Genes annotated directly (1):
- NHX1 (bifunctional K:H/Na:H antiporter): acts upstream of or within, IEA

Further genes annotated to more specific terms (15):
- CAALFM_C300630WA (uncharacterized protein)
- CAALFM_C503480CA (uncharacterized protein)
- CUP5 (H(+)-transporting V0 sector ATPase subunit c)
- DFG16 (Dfg16p)
- FAB1 (1-phosphatidylinositol-3-phosphate 5-kinase)
- PEP12 (SNAP receptor)
- PMA1 (H(+)-exporting P2-type ATPase)
- STV1 (Stv1p)
- TFP1 (H(+)-transporting V1 sector ATPase subunit A)
- VMA13 (H(+)-transporting V1 sector ATPase subunit H)
- VMA2 (H(+)-transporting V1 sector ATPase subunit B)
- VMA6
- VMA7 (H(+)-transporting V1 sector ATPase subunit F)
- VMA8 (H(+)-transporting V1 sector ATPase subunit D)
- VPH1 (H(+)-transporting V0 sector ATPase subunit a)
